GO term: specification of animal organ identity
Species: Mus musculus
Database: Gene Ontology annotations
Description: The regionalization process in which the identity of an animal organ primordium is specified. Identity is considered to be the aggregate of characteristics by which a structure is recognized.
Identifier: GO:0010092
Parent terms: is a regionalization; part of animal organ formation
Child terms with annotated genes: heart field specification (12); mammary gland specification (3); kidney field specification (2)
Aspect: biological process
Evidence codes: IMP mutant phenotype

Genes annotated directly (1):
- Tbr1 (T-box brain transcription factor 1): acts upstream of or within, IMP PMID:20615956

Further genes annotated to more specific terms (17):
Bmp4, Axin2, Pax8, Pax2, Lrp2, Ext1, Foxh1, Fgf10, Pax3, Rbpj, Mef2c, Mesp1, Isl1, Wnt5a, Smarcd3, Gli3, Wnt11
